Organism: Homo sapiens
Source: ChEA3 tissue library, innate immunity
Content: genes co-expressed with the factor in samples of this tissue

Co-expressed genes (300):
UNC80, FGF13, MTRFR, WTIP, GADL1, SPTLC3, KIF6, EFHC1, ARHGAP28, LCLAT1, TMEM182, TRAPPC3L, CCDC122, CCDC169, C4BPB, OLA1P3, FBXO15, CFAP69, FSIP2, CYB5R5, TEX9, AL023806.1, GALR1, KCNV1, ERVW-1,
ZNF471, NXNL2, PRDM5, EFCAB12, IYD, ZNF670-ZNF695, ANKRD36BP2, HTN1, ZC3H11D, CTD-2554C21.2, KIR3DX1, RP11-749H20.3, ZSCAN30, EPPIN, ATXN3, WDPCP, GNRHR2, TAC4, CCDC30, ASTN2, CCDC125, PTPN3, NOPCHAP1, RP11-307A17.2, FAM228B,
KLRD1, ADAM32, HYKK, KPNA5, C4orf36, ADGRF1, TMEM212, GSTO2, AP002962.1, OPHN1, RPAP2, MCF2L2, CAPS2, MMS22L, ACSM2A, SPATA6L, FBXL2, FAM241A, AC009299.4, UNC13C, LINC02898, RP11-111M22.2, FAM47E, AKR1B15, C8orf34,
STK33, AC008072.1, TMEM45A, SBSPON, EFCAB6, CFAP54, RP11-124L9.2, ORC4, PDE11A, FRK, ZNF493, MIPOL1, ATP10B, HTN3, POTEC, TOGARAM2, SULT1B1, PKD1L2, KCNE4, TPH2, HHLA1, CA5B, EFCAB3, DNAH2, NEDD4,
TIGD1, ZNF37BP, NOS1, RASEF, TSPAN10, CYP46A1, TPD52L1, ANKRD30B, CYP3A5, CFAP221, HERC2P8, XRCC2, HERC2P5, SLC9A4, SHISA9, FUT1, GYG2P1, PUS7L, RP11-526A4.1, AC079753.4, TBC1D32, CDH7, SCGB3A2, PTCHD1, GOLGA2P5,
ZDHHC15, RP11-455G16.1, MGAT4C, CDKL5, ASPA, HSD17B2, C12orf60, ZNF665, REXO1L1P, ADH4, PLXDC1, RDH16, CTD-2311M21.2, CFAP97D1, OR7D2, ZBTB8B, MYLK3, EFCAB5, ASB3, RIC3, RP11-402K9.1, ZNF829, TRMT9B, KIAA2012, ABO,
SLC1A6, ZNF891, ODF2L, ALG11, GPLD1, TCF23, SACK1F, ABHD12B, TFAP4, CFAP92, ZNF483, DGKB, SPIRE2, MYCBPAP, CCDC148, ZNF426, SERPINA10, LHFPL5, ZNF347, ABCC9, SLC27A5, MBD5, GLB1L3, SLC2A11, FAM221A,
OFD1P10Y, FAM227A, GRAMD4P3, TBC1D8B, ZFP42, AARD, C5orf63, C2orf81, SPINK9, CCDC171, POTEI, GPALPP1, TMPRSS4, TPRXL, FAM153B, FAR2P1, TMC7, WHAMMP2, IQCF3, ZNF8, NOS3, ANKRD20A19P, TYRO3, NPAP1, GSG1,
CPN2, ZNF774, PLPP2, B4GALNT2, RNFT2, MYO3B, APOB, FBXO24, LRRC74B, WFDC1, ACSBG1, SLFN12L, GLIPR1L2, ZNF383, ABCA9, GABRP, AMN1, CCDC180, FOXL2NB, ZNF233, ZNF568, LRRK1, DENND2C, POLN, ZNF850,
ZNF793, DLEU1, SHC4, CCDC144A, SEPTIN7P2, FBXL18, EYS, PGM5P2, COL28A1, GREB1, ADAMTSL3, EFCAB11, KCNJ6, ZNF571, CHST6, CFAP74, IRAK1BP1, ZNF440, PROM2, CALB1, ELAPOR1, CSMD3, RBFOX3, MUC3A, TRPM6,
ZNF321P, SEC14L6, SLC35A3, DEFB116, ZNF70, HNRNPA1P54, ZNF675, CLDN4, ZBTB8A, AP005901.1, TMEM116, WHAMMP3, NPFFR1, GABPB2, LINC02210, FAM186A, ZNF788P, MDM4, AC009237.4, WDR31, POU2AF1, RASSF6, PDE4C, ZNF37A, METTL6,
GRHL2, RIMS2, LRRC74BNL, CFAP107, ZNF442, MANSC1, SLCO1A2, ZNF667, FAM153CP, ADGRD2, SLC28A2, RP11-308D16.2, ZNF716, OPRD1, RUFY2, RP11-536C10.3, TRPM3, SPC25, PCDH11X, MRPS17P1, ZNF429, VSTM4, TMC2, GTF2IRD2, MEIOC

Transcription factor: ZNF519 (zinc finger protein 519)
